# intrahepatic cholestasis

Organism: Rattus norvegicus
Source: Rat Genome Database disease ontology annotations
Evidence codes: IDA direct assay; IEP expression pattern; ISO sequence orthology; ISS sequence or structural similarity

A cholestasis characterized by impairment of the bile flow caused by obstruction located in liver.

Genes annotated directly (20):
- Abcb11 (ATP binding cassette subfamily B member 11): ISO from ClinVar PMID:10579978; ISO from CTD PMID:18049162; ISO PMID:22619174 | susceptibility, ISO PMID:9806540
- Abcb4 (ATP binding cassette subfamily B member 4): ISO from ClinVar PMID:11313315; ISO PMID:18781607; ISO PMID:8106172; 1 more | treatment, ISO PMID:30935993
- Ap1s1 (adaptor related protein complex 1 subunit sigma 1): ISO from CTD PMID:23423674
- Atp8b1 (ATPase phospholipid transporting 8B1): ISO from ClinVar PMID:10323248; ISO from CTD PMID:18379143 | susceptibility, ISO PMID:9500542
- Cxcl2 (C-X-C motif chemokine ligand 2): IEP PMID:18364083
- Cyp2e1 (cytochrome P450, family 2, subfamily e, polypeptide 1): ISO PMID:29404441
- Egr1 (early growth response 1): ISO from CTD PMID:18364083
- Entpd1 (ectonucleoside triphosphate diphosphohydrolase 1): IEP PMID:11383876
- Hsd3b7 (hydroxy-delta-5-steroid dehydrogenase, 3 beta- and steroid delta-isomerase 7): ISO PMID:12679481
- Il17f (interleukin 17F): treatment, IEP PMID:28646179
- Jag1 (jagged canonical Notch ligand 1): ISO from ClinVar PMID:11139247
- Ltc4s (leukotriene C4 synthase): IEP PMID:31115536
- Maf (MAF bZIP transcription factor): ISO from CTD PMID:20146260
- Mafg (MAF bZIP transcription factor G): ISO from CTD PMID:20146260
- Mir27a (microRNA 27a): ISO PMID:25226451
- Nr0b2 (nuclear receptor subfamily 0, group B, member 2): IEP PMID:18578998
- Nr1h4 (nuclear receptor subfamily 1, group H, member 4): IDA PMID:15644430
- Slc22a1 (solute carrier family 22 member 1): IEP PMID:19002567
- Slc22a2 (solute carrier family 22 member 2): IEP PMID:19002567
- Tjp2 (tight junction protein 2): ISO from CTD PMID:24614073

Further genes annotated to more specific terms (124):
Mir21, Abcc2, Cd68, Ace, Cd14, Slc51a, Slc51b, Col1a1, Il12rb1, Map3k14, Jak2, Nos2, Vcam1, Slco1a1, Spint1, Vegfa, Il1b, Lsr, Il4, Slc4a2, Vps33b, Mmp13, Fas, Cpeb1, Cftr,
RT1-Ba, Hif1a, Mmp9, Myo5b, Ubd, Hdac3, Aqp4, Tlr9, Tgfb1, Sema7a, Foxp3, Mmp2, Ace2, Pde5a, Icam1, Hmox1, Rock2, Sod2, Cd80, Ppargc1a, Tnf, Mmel1, Cxcr5, Gch1, Ca2,
Loxl2, Il12a, Cd3d, Spint2, Stat4, Cdh5, Krt7, Ccl5, Utp4, Met, Nr3c1, Il7r, Spib, Krt18, Il12b, Abcg2, Msn, Amacr, Mir223, Clec16a, Zc3h12a, Nsa2, Rhoa, Igfbp1, Zfyve19,
Il18, Cenpb, Usp53, Cxcl9, Pskh1, Keap1, Sell, Mas1, Kif12, Il10, Alb, Ren, Hamp, Nos3, Il10ra, Nfe2l2, Cygb, Cxcl10, Slco1c1, Vdr, Tyk2, Nfkb1, Entpd2, Rps6kb1, Hhip,
Lox, Mmp3, Il6, Notch2, Il12rb2, Ccn2, Ca1, Lbr, Muc2, Ctla4, Ifng, Agt, Dag1, Lep, Abca1, Dennd1b, Dnase1, Mapk14, Rela, Cdkn1a, Cpeb4, Nup62, Tnfrsf1a, Lepr

Identifier: DOID:1852
Synonyms: intrahepatic bile duct obstruction; Intrahepatic Biliary Stases; Intrahepatic Biliary Stasis; intrahepatic cholestases; neonatal intrahepatic cholestasis
Parent terms: is a cholestasis; is a liver disease
Child terms with annotated genes: progressive familial intrahepatic cholestasis (14); intrahepatic cholestasis of pregnancy (7); benign recurrent intrahepatic cholestasis (2); congenital bile acid synthesis defect 4 (1); primary biliary cholangitis (114); Alagille syndrome (2)
